Organism: Homo sapiens
Source: DisGeNET, all sources
Class: Finding

Score 0.1 to 0.3 (130):
ABCA1, ACTC1, ACTN2, ADCY6, APOA1, ASAH1, CACNA1S, CAPN1, CASR, CAV3, CLCN1, COL6A1, COL6A2, COL6A3, COL7A1, COL12A1, CRYAB, DES, DMD, DMPK, DSG2, FKTN, FHL2, FRG1, FUS,
GABRA3, GALC, GBE1, GNA11, HSPG2, KCNA1, LAMA2, LAMA4, LMNA, SMAD4, ATXN3, MT-ATP8, MT-CO1, MT-CO2, MT-CO3, MTM1, MT-ND1, MT-ND4, MT-ND5, MT-ND6, NR4A2, MT-TF, MT-TH, MT-TK, MT-TL1,
MT-TL2, MT-TN, MT-TP, MT-TQ, MT-TS1, MT-TS2, MT-TW, MYBPC3, MYH6, MYH7, OAT, PLN, PSEN1, PSEN2, RAF1, RYR1, SCN4A, SCN5A, SDHA, SGCD, SMN1, SMN2, TAFAZZIN, TMPO, TNNC1,
TNNI3, TNNT2, TPM1, TTN, VCL, CSRP3, CNTNAP1, ELP1, TCAP, TAF1A, LARGE1, BAG3, MATR3, MFN2, MAFB, KCNE3, ABCC9, SIGMAR1, CAP2, NEBL, POMT1, TXNRD2, SEPTIN9, LDB3, DOLK,
TRIM32, VPS13A, SMCHD1, ANKRD1, GMPPB, POMT2, RRM2B, YARS2, ANO10, POMGNT1, COQ8A, CEP126, ALS2, GATAD1, TRPV4, PIEZO2, PRDM16, CPLANE1, FKRP, PPCS, SPG11, PUS1, MYPN, NEXN, CPT1C,
B3GALNT2, LGI4, RBM20, KCNJ18, DUX4

Disease: Electromyogram abnormal
UMLS: C0476403
